Organism: Homo sapiens
Source: miEAA, NPInter mature

microRNAs (11):
- hsa-miR-374a-3p
- hsa-miR-377-3p
- hsa-miR-450a-1-3p
- hsa-miR-219a-5p
- hsa-miR-3139
- hsa-miR-409-5p
- hsa-miR-665
- hsa-miR-708-3p
- hsa-miR-384
- hsa-miR-374b-3p
- hsa-miR-28-3p

microRNA set: PFDN1
